MDA-MB-330
Homo sapiens, Harmonizome dataset Klijn et al., Nat. Biotechnol., 2015 Cell Line Gene Expression Profiles

disease: carcinoma (mammary gland primary) (Cell Line Ontology, CLO_0007635)

Set type: cell line
Association: gene-cell line associations by differential expression of gene across cell lines
Measurement: gene expression by RNA-seq

High expression (1639):
FBXL20, H4C8, TADA2A, TMEM187, H3C10, USP39, ELMOD3, LOC100506207, TP53TG1, LOC100287808, PCGF2, H2BC5, DUSP14, TOB2P1, TESMIN, H2AC13, H2AC6, MRPL45, CISD3, SOCS7, ANAPC11, POLR2L, C8orf44-SGK3, PIP4K2B, SGK3,
H2AC17, LOC100131347, BLVRA, AOPEP, LOC440434, H2BC6, PANK3, EFCAB11, SPR, CCNP, SMIM19, RTL8A, TMEM9B, PDCL3, LCA5L, MLLT6, PSMB3, ZC3H10, LDHC, LOC100507291, KCMF1, THAP6, RTL8B, ZBTB22, RSBN1,
LRRC37BP1, CCDC121, RPL23P8, TSPAN4, ZCWPW1, ANO1, CMC1, SCOC, FGD5-AS1, ETFBKMT, LRRC23, EPOP, NAP1L4, ZNF32, ELMOD2, PEX11G, KANSL1-AS1, EOLA1, DORIP1, LASP1, DALRD3, GREB1, TSTD1, RHOT1, H2BC20P,
COX14, TBC1D3, AP1AR, TBCCD1, DHRS12, CWC25, PRADC1, HIPK1, RPL23, PLXDC1, HDAC11, TACR2, ST6GALNAC2, AKIP1, PIGX, ZFYVE21, HRAS, AMZ2, ZCRB1, UEVLD, FUNDC2, COPRS, TSG101, SIAH2, RPL19P12,
SPRYD7, PMCH, GOSR1, DYNLT2B, HNRNPF, FXYD3, EXD2, ARL1, TRIQK, WBP1, MIEN1, TTC39A, MOCS2, DDX52, PDZD11, RHNO1, SIRT3, ING2, CCDC87, LASP1NB, RMND5B, C2orf68, LSM1, CASTOR1, TMEM80,
NRAS, FAM120AOS, PARK7, PSMD10, TAF1A-AS1, TRMT10A, MED24, SIKE1, CRACR2B, TMEM192, MIF4GD, SNX16, LAGE3, FRS2, CDADC1, LOC100652972, TRIM52-AS1, ACBD7, USP38, CDNF, STRA13, UBE2D3, FKBP3, UQCC2, WASHC3,
DTWD2, PARPBP, SETD3, NDUFC1, FANCF, PLA2G12A, SDSL, MDP1, MRPL42, SS18, SAP30L, IFT20, COA8, TRAPPC6A, EHHADH-AS1, TMEM106C, RPL19, ZNF703, SYNRG, NINJ1, ARFIP1, AP2A2, CYP2R1, SLC25A39, LOC100288798,
TADA3, H2BC8, LOC100506730, MED1, SOD1, RANBP9, SLAIN2, H2AC15, PGAP2, HEMK2, BCDIN3D-AS1, DDAH2, CNOT6, SPAG5-AS1, EIF4E, ORMDL3, BCAS2, SRCIN1, TRIM33, RNF135, CCDC43, FAM47E, RAB18, ARF2P, CSTF2T,
CLN5, ZBED5-AS1, BCDIN3D, LAMTOR3, LINC00674, HPF1, BCAP31, ENDOV, BBOF1, TINF2, LOC100630918, UBA6-DT, C11orf58, ZNF2, HINT1, HSPA1L, OCRL, GOLGA7, MZT1, RWDD2B, GPX4, VMA12, DHTKD1, BDH1, MKRN2OS,
PLPBP, CRNDE, MRPL17, EHHADH, CISD2, LYRM9, AMMECR1, H3C4, SUV39H2, WWP1, FOXK2, MT-TE, LSM3, PP2D1, C6orf62, CDC42, FSIP1, CIDECP1, PKIB, KCTD6, HNRNPA1L2, AKR7A3, TMBIM4, ZNF19, RYR1,
ENOPH1, UBE2W, CENPU, H2AC7, CCNI, MAPK9, SUMO2, LOC643770, BRK1, NEDD8-MDP1, RPP38, TEX264, FYTTD1, RNF181, RETSAT, MOB2, MINDY3, ENTPD3-AS1, AP4S1, B3GALT4, SYTL4, SPTY2D1, BLOC1S5, NEDD8, MEIG1,
SEPHS1, DCLRE1B, POC1A, DKFZP586I1420, ZNRF2, PRIMPOL, NBPF1, SMIM14, BBS10, RBSN, PCMTD1, CETN2, CTBP1-AS, MRPL58, EOLA2, POLR2K, COA5, CDKN3, LOC401068, GID8, STMP1, H2BC21, HSPB1, LINC01011, USP47,
KDM7A-DT, BRF2, RNF130, C3orf62, PPID, LMCD1, SPIN1, MIR1282, URB1-DT, ATP6V1G1, FBXL3, PSMD3, SNORA21, TMEM185A, CENPS, CTBP1, TOB1, IFT43, ZSCAN16, MIR3615, ERGIC1, H2AC11, SVIP, CASP6, TSSC4,
SLC25A14, CCNQ, GSTZ1, DHRS4L1, FAM151B, KICS2, BAG4, MCRIP1, KANSL2, MISFA, VPS37C, LRRC46, MIR4723, METTL14, R3HDM2, PRKAR2A-AS1, PPM1J, MXD3, H2BC15, RBM17, KLHDC1, TOLLIP, SYNGR2, PRKAG1, PTPN21,
ATP5PF, ZNF652, SMIM29, COMMD6, UBE2B, NCOA4, RAB5B, FADD, H2BC17, IRF2BP1, RNF14, DCXR, ATP6V1E2, ATP5PD, UNK, CENPS-CORT, RAB22A, ARF5, RAB5A, H2AJ, DHFR2, MRPL53, SDF2, MMAA, VPS8,
UBE2A, CSDE1, SMARCE1, H2BC7, SAYSD1, UBP1, PIN4, NEDD1, GLRX5, KCTD18, GNMT, CMC4, HMGCL, ABHD5, SLC9B1, METTL25, SMYD5, HTATSF1, METTL23, CDK12, F12, KLHDC9, C17orf58, TANC2, INO80B-WBP1,
ISOC1, GSTM3, COX6C, NDUFB1, PPDPF, ADI1, HEXIM2, GLUL, SYNE4, SPATA32, PREX1, SERF2, AKR7A2, ETNK2, PGAP3, LINC00999, ADPRHL1, DHRS4, COPS9, DHRS7, SLC25A38, PEX2, C6orf47, LOC646021, RNF5,
PARG, ZNF354A, BTBD6, CXXC5, NABP2, ZNF613, SUGT1, TAF3, DRC12, LRRC75B, C19orf73, BET1L, CCZ1B, ORMDL2, OXLD1, PTDSS2, PPFIA1, SUMF1, FAM3A, DAZAP2, PTGES3, PCP2, ZBTB12, RYBP, BLOC1S1-RDH5,
ATP5F1E, PDCL, ZBED8, CFAP418, KRCC1, RAB11FIP4, PBX1, JAK2, ARL16, NT5C1B-RDH14, LIN7C, TMEM44-AS1, AMFR, UBE2D4, LOC100506679, TRIM45, TP53I13, NDUFB4, CDC37L1, CREBL2, RNF141, LOC645513, SERF2-C15ORF63, SCYL2, STARD3,
LOC100507217, SKA2, PNPLA2, NCBP2, PRRT3, THAP1, SPOP, PPM1A, RDM1, BLOC1S1, PDZK1, PIGY, EMC3, HOMEZ, POLDIP2, MIR4728, NDUFB6, NHP2, MRPL27, RAD9B, RPP21, RARA, FAM177A1, TCAIM, LTO1,
PPIC, S100A13, H2BC12, RDH14, HEATR4, NDUFB2, TM9SF1, FABP6, MIR4271, EMD, MIR4709, TFAP2C, RWDD1, FKBP4, C9orf152, LINC02210, PLEKHF2, BPHL, SEC24B, UQCRQ, SHARPIN, ATP6AP1, ZBED5, C17orf75, ERLIN2,
THTPA, WDR53, PATZ1, METTL2A, SETMAR, FAM241A, GGPS1, LOH12CR2, TBC1D9B, GNPNAT1, LOC100505620, ZCWPW2, MRPL51, MARCHF8, GABPA, GJD3, SSR4, AZI2, OSGIN2, YIPF1, HNRNPAB, DRC9, BOD1, TGFBR1, MTIF3,
CPSF4L, NUDCD2, DAD1, ASH2L, ZNF252P, PHYH, ZP3, SYCP3, BBIP1, IQANK1, RUNDC3B, SKP1, ACOT13, PAIP2, COQ5, LSM12, GPR179, TCP10L, C12orf57, THAP9-AS1, LAMB2P1, SLC66A3, EFR3A, DEPDC4, ALMS1P1,
ZNF615, TMEM191A, SSNA1, ZNHIT3, GLS2, OXSM, MIR4680, CCDC175, PPP1R10, VTI1B, DHRS4-AS1, HID1, DYNLL2, WAC-AS1, NFYB, ZFAND4, RHOB, EAF1, PMVK, AKT1, SUPT4H1, SNAPIN, TSC22D3, ATXN7L3, NELFCD,
PMS2P5, STK3, BTBD10, BDH2, CHPT1, TRIM3, SLMO2-ATP5E, ZC2HC1A, HCG25, AKAP3, OSR2, UBE2Z, TRIM39-RPP21, COPS7A, FAM217B, SYCP2, GGCX, ALDH3B2, ABHD1, SMYD2, STYX, LOC400590, COX16, EXOC5, SMARCD2,
CD9, NHERF1, VAMP8, LOC143666, UQCRB, MTCP1, TNNT1, ZNF706, CISH, CFAP36, RAB3D, TPT1-AS1, ACOT2, GTF2H1, CTBP1-DT, SNORA31, ERG28, GRB7, SYNJ2BP-COX16, ITGAE, ZSCAN26, EPCIP-AS1, ZSWIM7, LOC100130746, CACFD1,
PIGP, SYCE2, SNF8, EIF4G2, NDUFAF3, HMGB3, PAK2, PPA2, SUCLA2, POLE4, HSD17B8, TOM1L1, SPACA6, NPC2, PTMS, INTS12, DHX40, COA3, H2BC13, NEURL1B, STARD10, ZBTB42, FBXO8, SLC35B1, HIGD1B,
ECI2, LOC100506314, SUSD2, SENP5, BLTP2, THUMPD3, CHMP2A, CCDC91, RAD51B, ELF2, PHF7, RTRAF, COA1, SLC50A1, LOC100506379, EXOC2, TPRG1L, NUDT9, TSPAN31, TCAP, ZNF485, CRHR1, TSPAN17, ARFIP2, ZNF34,
FBXW11, RWDD4, XBP1, TMEM164, ZNF449, CDKL3, SLC26A1, MSRB2, CREB3L4, SDAD1, CAPS, RBM18, BFSP2, CAMTA1, SEC24B-AS1, MRPS28, WDR89, H2BC18, TMA7, ZNF75D, PDK2, LRRC28, TMEM42, CTTN, C8orf76,
SPATA7, NUDT3, BBS12, VCF1, LYSET, NSF, ADIRF, NSRP1, ERBB2, MRPL21, ZNF410, ID2-AS1, LOC100093631, FLOT2, RAB33B, PYM1, GRHL1, AZIN1, SCOC-AS1, RIPK1, TET2, COG6, SLC51A, LINC00933, TSPAN13,
RBIS, GPBP1, EAPP, LOC728730, KIN, VPS28, SPEN-AS1, NAA30, VBP1, NEIL2, NDUFB2-AS1, POLB, S100A16, H2BC4, STK24, GOLGA5, LOC100129033, RTF2, PKD2L2, FAM204A, FBXO45, ILRUN, ZC2HC1C, MED4, ZNF350,
TATDN2, OSBPL5, LIN54, TUBD1, ISCA1, SURF1, ADIRF-AS1, POLR2H, AKR7L, MT-TD, ZBTB41, RAB24, PDCD4, NLK, TMEM11, ENY2, MCUR1, DNAJC14, NEK4, MRPS7, NRL, COG1, PIGF, ALG5, UQCR11,
PEX10, TTC23L, ZNF517, SLC25A30, PRPH, KCTD2, AMN1, NAA10, PPP1R11, RPL41, DGCR6L, SETD7, MORN3, DNAJC19, COX11, DECR2, PEBP1, RBM23, TMLHE, CBX1, TIMM23, PTS, IFT27, LOC389247, S100A14,
TRIM37, ATP5F1C, TPD52L1, LOC401052, TIMM10B, UBE2V2, PTOV1, TEX56P, ABHD11, CCDC106, ZBTB45, CINP, TMEM184C, DNAL4, STX17-AS1, FAM186B, ZMYND11, LDLRAP1, PLGRKT, G6PC3, SH3BGR, HEBP1, TSLIG3C, DEAF1, MORF4L2-AS1,
LINC00467, SIVA1, LSM4, PCBP2, VEZF1, ERAL1, CGRRF1, TBC1D9, JTB, RCAN3, HSP90AA4P, TULP4, FLNB-AS1, PURA, HINT2, ZNF649, PSMG2, CLN3, FBH1, TM2D2, AIFM1, TEX30, SNX11, DCP1B, FAM13B,
OCEL1, COX6A1, C1GALT1C1, NUCB2, WDR45B, NDFIP1, NKIRAS1, SELENOK, SMUG1, JKAMP, MMAB, ASPSCR1, RHPN2, IDH1-AS1, PIP4K2C, MIR4761, ADAM32, POP4, MOB4, IAH1, ARL8B, CRIP2, TMEM41B, TMEM232, CKAP2,
AOX2P, MAP3K13, FAM149B1, DHRS13, ZNF641, IRAK4, MIB1, RNU7-1, GTF3A, URI1, KLHL13, ATXN7L3B, WNT4, NME2, TACO1, NDUFA12, AMZ2P1, YY1, EMP2, RAB21, ACTR1B, RBMX2, H1-2, NOXRED1, PRPF18,
DNAAF3, C4orf36, UBL4A, ZSCAN9, CELSR2, JPX, CBX8, UFSP2, MGST1, NAB2, AP3M2, CPNE3, CENPA, SHTN1, TTLL1, DNAJC28, PRELID3B, CALM2, POLR2J, MAF1, PPP2R5E, ZNF524, LOC100293044, CARD19, EBAG9,
MARCHF2, H3-5, NAXD, SEC62, COMT, ZNF444, RUNDC1, C6orf52, GPD1L, FGFR4, TFAP2A, SLC1A4, SYPL1, KAT7, ABHD16A, SLU7, ZNF627, ACOT1, CAPN7, TBCK, TIMELESS, INPP4B, PNPO, TDRD3, ATP5MJ,
FBXO25, YEATS4, NUDT2, CTR9, CCDC34, LAMTOR2, CAPZB, LINC01431, PPM1N, PAFAH1B3, CCND1, LNX2, LINC01530, MICOS13, NLGN3, FAM227B, ALKBH4, TTC8, PPP1R3D, ZDHHC13, MRPL23, TRMO, USP27X-DT, MT-CO1, H3P6,
SELENOT, ZNF16, MIR564, SLC10A5, ZCCHC10, THAP9, ATP7B, ZFP62, EIF2AK1, MGST2, PSMA3-AS1, LGALSL, CATSPERG, MYLIP, RABGGTA, ADCK1, ZNF487, CSRNP2, LOC390937, JOSD2, AKTIP, KLB, CDKN1B, TMUB2, TEFM,
DCAKD, DNAJA4, POC1B, RUFY1, RGS9BP, DIABLO, SLC35E3, TRAPPC6B, IRX5, PNP, ADHFE1, ABCA12, ARMCX6, TGFB3, ERH, REEP5, TDP2, SLC39A6, PHF1, MAN1B1-DT, GATA3, TMEM229B, DECR1, GSKIP, SOS2,
NENF, RIOX1, UBTD2, NDUFAF6, DNAJB14, SIRT5, SUDS3, HPX, GGACT, PUM2, RAB11FIP1, USP16, KLHDC8B, PSMD13, PPT1, ZNF639, SLC2A1-DT, PPP1R3B, DCUN1D1, DYNLL1, ARMC7, SPACA9, SPHAR, GGT1, CRLF3,
NDUFA2, MFAP3L, ZNF322, DBIL5P, POMT1, TRAPPC8, GSDMA, UBAC2, DENND6A, SWI5, IFITM10, H2AZ1, TSPOAP1-AS1, PSENEN, PTTG1, ZHX1-C8orf76, YBX2, YAF2, C11orf16, RABAC1, TMEM50A, COMMD8, GLUD2, FAM87B, STXBP4,
H3-3B, HMGN2, ETV2, PAFAH2, NR1D1, NAT1, RALGPS2, TMEM134, ATRAID, C7orf25, NUDT19, ZNF217, SERTAD3, VMO1, SRSF9, MTFR1, HGSNAT, CFAP97, PIP4P1, COPS5, LSM14A, CPSF2, ZNF250, KCTD15, GTF2H5,
CRIPAK, SERPINB6, PRDM4, SNORA59A, THNSL1, LOC100506476, C19orf38, KDM7A, FBXL22, CMBL, ATP5ME, TMEM150A, ALPK1, IDI1, C4orf33, UBE2N, LRRCC1, TMEM218, THAP8, MORC4, MMGT1, DAXX, HAGH, DNAJC22, RAF1,
UBXN2B, MUC6, CBY3, TAF10, H2BC11, ACBD5, CKS2, TMEM183BP, HINT3, F8, KDM1B, EMC9, FKBPL, ZNF358, RAC3, CLK4, TMEM183A, PRRC1, COPS4, LOC100506985, AMPD1, C6orf136, POLR2J4, TMEM14B, SLC27A3,
UBE2D2, PSMA1, OLMALINC, PRPSAP1, EEF1E1-BLOC1S5, LIG3, RIC8A, AK1, CCDC40, MICOS10, GNA13, FAR1, RGL2, MCUB, TAOK1, PPCS, C9orf43, PIERCE2, PITPNA-AS1, DYNC1LI1, MEAF6, MIR1226, PPP4R3A, ZNF595, FAM241B,
GMDS-DT, NECAP1, PET100, GNPDA2, CMAS, NUDT14, ALMS1, TENT5C, IDH3G, ABHD13, SREBF1, SERPINE3, CCDC122, EIF1AX, ZBTB6, KIDINS220, VDAC3, ANKRD31, SLC25A4, ADIPOR2, LARP7, KIF5B, H4C16, RASGRP1, ZNF766,
LSM2, AP5M1, CFAP206, RIMOC1, CCT7, CHRNA10, SRP9, ATXN3, LOC100287015, RAD51C, ACTL6A, GPS1, RPAP3, G3BP2, ZFAND1, LOC124685, FBXW4, TLCD1, MRPL52, RHPN1-AS1, SIGIRR, OGFOD3, TOMM20L, PCGF3, ABCC11,
ADSS1, GPR160, ZNF396, VEZT, FMR1, SENP1, COX17, PAK4, PIGH, INTS6-AS1, RBM26-AS1, YPEL5, ATP5MC2, TINCR, AMZ1, NGRN, CUTA, SOAT2, MECP2, RABEP1, TMEM203, RMND1, UIMC1, SMDT1, ZNF433,
WDR25, SNX17, IL17RB, SOX4, AK8, TRAPPC2, ABHD15, EIF4E3, MRPL1, LOC440028, ZNF554, FAM174B, ANXA9, MRPS18B, WRNIP1, EPN3, RLIG1, CAMSAP3, MIF, GSK3A, NELFA, H1-4, SPRED2, TMA16, MAT2B,
GUSBP2, WAC, BTD, DCK, ATP6V0E1, RAP1GDS1, PCYT2, DDHD2, FN3KRP, JAGN1, PPP3CB, SNRNP27, DUSP22, IGFBP4, ABCA17P, MIF-AS1, DNAL1, ZNF329, VAMP7, HSPA1A, SAMTOR, KANSL1, SUZ12, TMEM14C, LIN7B,
LBX2, OST4, PRRG2, ZNF552, SHISA5, SMIM11, SCD, VPS36, MOAP1, SNRNP35, C1orf56, NDUFA1, CYB561, CDK2AP1, NTPCR, TSGA10, PDIK1L, ATG101, ZNF805, GSTCD, FUT8-AS1, SPCS1, HSPA14, SEC61A2, PAXX,
SPPL3, TAF15, RNF5P1, WDR88, PRMT2, IGSF3, UTP14C, MIR4639, UTP18, WDR20, OSTC, TPMT, MOSPD1, HTATIP2, SCARB2, PRR34-AS1, RPP25L, YIPF6, VPS52, PAPSS1, PAPOLA, GRIN1, BRCC3, RPL15, LARGE1,
DDX11-AS1, LOC100507501, CACNB3, HIF1A-AS2, LOC374443, ANO10, MRPL38, GALNT6, ZNF763, C3orf38, USP12, TMC2, STPG1, ELAPOR1, INE2, SPDYA, TMSB10, CCZ1, ATP23, NRIP1, ANAPC10, AIDA, SMIM7, PMS2P2, DNAAF2,
PSMG3-AS1, PDCD2L, NME1-NME2, TCEAL3, NAPA, ARF6, CCDC125, RABL3, UBL3, RAD23B, MIR4647, CIDEC, KRT10, MIR3198-2, CDKN2D, ARRDC1, TRIM34, UNC119, ZNF195, PPP1R2, LOC100335030, MARK3, FOXO4, KLHL28, OXR1,
TBL1XR1, RBM15B, BBLN, RABIF, TRIM4, SSC4D, AGTRAP, ETFDH, PRELID1, ADH5, LRRC27, TMEM97, ABAT, TCEAL1, PDE8B, TMTC4, ZDHHC9, KCNE2, UFSP1, ICA1, CAAP1, PRR19, SBF2-AS1, MT-TS1, MAP3K14-AS1,
LZIC, PXMP4, FAM50A, ESCO1, MMEL1, BOLA1, ITM2B, H4C5, DCTN2, NAPA-AS1, APOL4, SAP30BP, TRIM13, USP6NL, DNASE1L1, CLBA1, RAB2A, CCDC127, C9orf78, RHOQ, MCF2L, METTL25B, BCAT2, BRD3OS, ZNF623,
GDI2, LOC100506325, THSD1P1, MT-TL1, AFTPH, CHCHD2, ZNF614, BRMS1L, ARMC1, LLPH, GGCT, UBXN2A, TMED9, NSUN3, MAD2L1, CLPTM1, FNTA, WHR1, CCDC152, SLC25A29, SPTSSA, LOC145837, MARCHF5, ZNF821, MYL12B,
ZNF561-AS1, TMEM50B, PPP4R2, CANT1, PPP1R2B, VAPB, ZACN, TIAM1, NSL1, PSMD9, CAPNS1, ZNF718, MREG, CBR4, LOC100128908, RNF7, METTL4, YIPF4, SERINC4, RNPEP, MACROH2A1, MGC16275, DCAF5, GMFB, PPFIBP2,
UBE2Q2, PGCKA1, MZT2B, CCDC30, BNIPL, HSBP1, TACC1, SLC9D1, FRG1, COX6B1, PPP6C, COPB1, SEC31A, SLC27A4, PHPT1, CD151, NBDY, TM4SF19-DYNLT2B, DUSP28, NDUFB5, SNORD42A, LINC00324, LEKR1, NR1D2, SACK1E,
MTERF3, CNOT6L, USF2, PGGT1B, MIR943, LENG1, CPT1A, ESD, HILPDA, CRADD, NUDT5, PPP3R1, TMEM219, LOC100507424, PARL, DPY30, CLEC2D, GDF9, A4GALT, GUCA1B, RCBTB1, TSEN34, PROCA1, AHSA1, CMTM8,
PIGW, TEX2, SBDSP1, SAT2, FAM222B, UPRT, KHK, SNW1, RB1, NADK2, HSF2BP, TBC1D7, PITHD1, CENPBD1P, IP6K2, FAM110A, TNKS2-DT, NBN, THOC7, TTLL5, LPP-AS2, PPP2R2D, PSEN1, HMGB1, SELENOP,
FGF7P3, RSPH1, CCNA2, HIGD2A, SLC25A51, MRPL54, ROCK1P1, DDHD1, MSI2, TST, WDTC1, TMEM254, CDC27, SLC25A15, TRIM26, CEP83-DT, IER3IP1, MTA3, PGLS, ZNF271P, H2AC20, STAR, LOC283038, TMEM86A, SLC46A3,
HSCB, FAM220A, VESTAR, SLC2A4RG, HDDC3, C2orf76, RNF139, ZBTB9, LAMTOR4, C4orf46, RAB40B, RAB37, MIR1244-1, UPF2
